Organism: Homo sapiens
Source: Harmonizome dataset CTD Gene-Disease Associations (part 1 of 2)
Set type: disease
Association: gene-disease associations by manual literature curation
Measurement: association by literature curation

Genes (4500):
PYY, BHMT, NAT2, RRM1, NPY1R, SKI, CYP1A2, PRSS8, VANGL1, CECR2, IFNG, SPINT2, TBXT, MTHFR, INS, FOLR2, PAX3, GHRL, CCL2, VANGL2, GRHL3, FOLR1, MTHFD1, ZIC5, GLI3,
CSF2, ZIC2, FOS, CAT, BAX, TNF, IL6, JUN, CASP3, CDKN1A, FAS, KRT8, MYC, MAPK1, BCL2, VEGFA, CCND1, RELA, BDNF, TP53, HMOX1, BCL2L1, SOD1, MAPK8, GPX1,
CXCL8, MDM2, GSTM1, MAPK3, NOS2, JUNB, NFKBIA, AKT1, IL2, GSK3B, GSTP1, DUSP1, NQO1, TKT, GCLC, TGFB1, SOD2, CREB1, EGR1, NR3C1, GJA1, HSPA5, GCLM, GPX2, IL1B,
APP, FOSB, CYP2E1, NFKB1, NFE2L2, EGFR, GSR, CASP8, TFRC, MT1A, IGF1, TXNRD1, E2F1, PCNA, CASP9, PARP1, CCNG1, IGF1R, CDH1, IL4, CDKN1B, IL1A, LHB, ACHE, GAPDH,
MMP9, VCAM1, NR4A1, CALR, ALDOA, FN1, GLUL, ALDH1A1, ID2, GADD45A, CRP, ABCC1, HSPA8, EEF1A1, CTSD, SQSTM1, SRXN1, H2AX, COL1A1, ICAM1, CYP1A1, CLU, MAOA, HSPD1, ABCG2,
TNFRSF1A, HSPA1A, CCN2, PGK1, MAPK9, DNMT1, ALDH2, MARCKS, CXCL1, EDNRB, TIMP1, HSP90B1, ESR1, NOS3, JUND, NUPR1, CRYAB, ALB, RGS2, HMGCS1, MGMT, TH, LPL, PKM, PTGS2,
HSPB1, POMC, CCNB1, CD14, KRT18, CYBB, ABCB1, CCNE1, CYP1B1, SLC40A1, HSP90AB1, CYP3A4, SLC7A11, DDIT3, PLAT, TOP2A, CTNNB1, HSP90AA1, MBP, EZR, TNFRSF10B, XDH, VIM, DNMT3A, GFAP,
MCL1, MAP2K6, HIF1A, ATF3, EGR2, ME1, S100A9, IL10, SNCA, ANXA3, PPARG, XBP1, CCND2, TUBA4A, BNIP3, HGF, BTG2, ATF4, KLF4, S100A8, LITAF, FOXO1, ITGB1, PATJ, LMO7,
ANXA2, CD44, DES, APEX1, DNAJB9, AGT, CD36, ANXA5, RAD50, CYCS, COL1A2, APOE, MAP2K2, HSPE1, GPX4, SPP1, AHR, STAT1, TNFRSF12A, INHBA, PLPP3, FOSL2, SERPINE1, BIRC5, CASP7,
PTK2B, HOMER1, LDHB, IL1R2, CASP12, MAPK14, CTH, ARHGDIA, GPX3, HSPA1B, ECH1, PPARGC1A, IGFBP3, EDN1, AR, SGK1, CIRBP, IKBKB, CDK4, MPO, CXCR4, TNFSF10, ENO1, GSTM2, SLC11A2,
PIGA, PLAUR, ABCC2, CTSB, IHH, TRIM24, SP1, PLA2G4A, OGG1, ACTB, FADS2, PRKCE, ATM, ACTA2, CDKN2A, MMP1, HMGB2, EGF, DDIT4, VWF, CCNA2, ATF2, CXCL2, RBBP4, ID3,
G6PD, EIF2A, ABCC3, MMP2, IFRD1, WEE1, SCD, PRDX6, UBE2C, ASS1, CXCL12, P2RX4, FOXA2, EIF2AK3, FGF2, STAT3, ID1, CP, CFLAR, FYN, IL12B, EIF4B, CDKN1C, CD9, IDI1,
DNAJB1, RHOB, CEBPB, ANXA1, CCNB2, AQP3, PDIA3, INSIG1, TGFB2, RAF1, TPM1, CALM1, PER2, DHFR, CACNA2D1, CAMK2A, S100A11, TJP1, BAG3, GSTA1, PDGFA, G6PC1, MMP13, DNAJB4, PRKCA,
F3, SRC, POR, KRT19, TRIB3, TPI1, IGFBP1, MAPT, SERPINB2, SHMT1, RAC2, CAMK2G, AQP4, BID, ZEB1, RORA, GPT, KLF13, IGFBP2, CCNA1, PMAIP1, RAD51, PRKCB, SPTBN1, APOA1,
PTEN, BMI1, FABP4, APAF1, CREM, RARA, TLR4, CALD1, ADM, ORM1, APOA4, EPHX1, ATXN1, ABTB3, CDK2, APOB, CST3, TAF1D, NOX4, FASLG, GADD45B, MSMO1, ASNS, UGCG, CRH,
IER3, GSS, BCL6, AHCY, CPS1, IGF2, GSTA4, PHLDA1, SMAD1, INSR, CCND3, XRCC1, CEBPA, UGDH, FGFR1, PPP1R15A, TAGLN, CCNE2, PLTP, GNAI2, MT2A, CDK1, CTSL, EIF4EBP1, IL33R,
LRRFIP1, BIRC3, FASN, ALAD, BMP4, RB1, NFIA, SOCS3, THBD, FOXO3, PPP2CA, NCF1, CXCL10, GSTO1, NUCLEOLIN, PCK1, KLF6, SERPINA6, EIF3A, CDC42, SPARC, HMOX2, PML, AKR1B1, CREBBP,
UCHL1, NPM1, PTP4A1, DSC2, FSHB, JAK1, MAP2K1, HSPA4, LCN2, MKI67, GCNT2, ATP5F1B, FST, GSTM3, HBEGF, FABP5, PIM1, HSPA9, MAT2A, TRIB1, GM2A, CDKN2B, CPT1A, HSPH1, PHB1,
VLDLR, MYH9, SULT1A1, PON1, GDF15, GHR, STMN1, VCL, YWHAZ, DUSP4, TIMP2, TNFRSF11B, CKM, RBM47, SMAD3, EPO, CDC20, RAMP2, TUBA8, FOSL1, EPHX2, PPP3CA, MTHFD2, BRAF, RPSA,
ADORA2A, SLC1A2, PER1, RAC1, ERCC1, HRAS, DUSP6, COL18A1, SFN, EIF5, RRM2B, CSRP3, OCLN, BCL2L11, KEAP1, PLAU, XIAP, GLRX, CD74, CITED2, ACSL1, DNAJB6, ABCC4, NAMPT, UBC,
CHAC1, CFL1, RRM2, IRS1, IGFBP7, PDE4DIP, BACH1, GPAM, PSEN1, EFNA1, GGT1, PPARA, FBXO32, CLTB, MAP1B, GRB10, ACKR3, ZFP36, GOT1, S100A10, AFP, GRIA1, TSC22D1, PDE4A, RAN,
EMP1, RXRA, KDR, ITGB2, PRLR, SIRT1, TAC1, HSF2, MTF2, NFKBIB, BAK1, TANK, RRBP1, LDLR, SHH, ACAA2, TPM3, PLCG1, DNMT3B, KRT5, GPNMB, PLG, CNR1, CAMK2B, MALAT1,
TSC2, EFNB2, COX6A2, GNG11, SERPINF1, SLC3A2, CELSR1, NKTR, ARHGEF7, SLC39A14, MIF, SLC30A1, NUSAP1, PRL, ZIC1, GSTA2, PSAT1, CX3CL1, MT3, PPBP, GAP43, LTB, DRD2, MYL6, BAD,
HSD11B1, TGFBR2, XRCC5, DNAJA1, FGF1, PHLDA3, MEF2A, CDC25C, CASP6, MMP3, CYP7B1, ADIPOR2, BIK, CDKN3, CYP26A1, POU2F1, ECI1, ATP2B1, HSF1, ATP1A1, MET, AIFM1, NFKBIE, LAPTM5, ARHGDIB,
VNN1, ALCAM, BBC3, ENC1, CYBA, SREBF1, S100A6, FOXN3, CAPZB, USP3, C1QB, SLC1A5, PRKCD, PIK3R3, HIGD1A, NEFH, HNF4A, CKB, PDE4B, CASP1, TGFA, RGS16, BTG1, BECN1, GSN,
BMPR2, ODC1, PRDX1, STAR, ATP5F1A, RYR1, PPM1D, GATA6, TXN, HPRT1, MGP, TYMS, ITGA6, ATRX, KLF2, KPNA2, KITLG, PPP1R10, ZBTB20, ANGPTL4, CCN1, ITGAM, NRP1, FGA, DHCR7,
ALOX5, PELO, BAMBI, PDLIM7, ENAH, LY6D, GOT2, TPD52L1, USP18, RBM25, PRDM2, MTOR, TUBB, SDC4, SEMA3E, NPY, PSMC2, PRMT1, PDIA4, LEP, DRD1, SPAG9, NRN1, F2R, NRG1,
MAP2, SLC19A1, CALCA, ALAS1, CASP4, LIN7C, KRT6A, PECAM1, E2F4, STYX, ARC, CYP17A1, P4HA1, ELF3, GSTT1, SERPINB1, EIF3C, NR4A2, FKBP5, KLF5, AREG, OAT, TAT, MT1X, PDIA6,
GALM, HINT1, SERTAD4, TTR, HAL, AVP, SLC2A2, IL11, CDC25A, SLC20A1, IGF2R, XPC, CLK1, GRIA2, MYH10, PGF, HNRNPR, PDK4, PRDX2, GADD45G, IGFBP5, HMGCR, KRAS, RPS6KA3, RPL26,
RARB, PRNP, ACO1, GATA3, CYP2D6, EEF1D, PTCH1, CYP26B1, ANGPT1, FMO5, CLDN1, CES2, UGT1A6, PLA2G12A, PHGDH, SPTLC2, RBP1, NRTN, GEM, CSNK2A1, PIK3R1, BLCAP, ERN1, NCF2, S100B,
PDGFRB, CASP2, TF, SCARB1, BMAL1, NFIX, KRT15, RABGAP1L, CDH3, PDCD4, PNP, MFGE8, NFAT5, ZFP36L1, NOL3, UCP2, S100A14, SULF1, PTPRO, PLD1, CXCL9, MXD1, NCAM1, NR2F2, TNFAIP3,
TNFSF11, LDHA, CXCL14, S1PR1, RUNX1, IFNGR1, PIK3CA, MUC1, GSTK1, NFE2L1, VAT1, TIMP3, NEUROG1, TMEM125, XPA, EIF5A, KIF20A, DHCR24, CAMKK2, CDC34, HDAC3, CTTN, CCNG2, THBS1, ABAT,
CSF1R, PF4, KLHL24, ATF5, TMC5, PCF11, KLF9, CDC25B, THRSP, TGFB3, HDAC5, AK3, ASL, ST13, GDF10, PPIA, NR1D2, DGAT1, IL13, CCL5, REL, RPA2, SPRR1A, ZEB2, E2F3,
F2, PLLP, MOCS1, SLC48A1, HDAC1, LPIN1, GLIPR1, SYNE1, GPT2, TPM2, SRSF5, ERBB4, GAD1, NOS1, MAFB, RASSF1, G0S2, ADCY2, MCTP1, GALNT7, ATOH8, CBLN1, TGIF1, IL6R, IFITM3,
PABPC1, PDGFRA, NT5E, CAPN1, FLNB, RPLP0, CDK5, CCNL1, PRTN3, MR1, GPRC5B, INTS6, PNISR, CUL4A, ACP1, ARG2, NREP, CSTB, MGST1, LGALS1, LAMB1, GLDC, ANKRD12, LSP1, PIR,
ALDH6A1, PRC1, ISG15, PHF20, MIR15B, HPGD, COL3A1, CLN8, TENM3, EML4, TNFRSF14, IL1RN, MYCN, SNAI1, GRIN2A, PON2, GATA4, F5, BOK, ENDOG, PSMA5, GPAT3, PDPK1, STAT2, BRCA1,
NOTCH1, CDH2, PTGS1, CCNF, ERRFI1, MSH6, SORL1, F8, RCN2, TRA2B, SCG2, CTSS, NFKB2, NEDD9, CCL3, ALPL, NDRG1, ST8SIA3, RAMP1, SPON2, EIF4A1, EPCAM, HSPB8, PTGDS, ELK1,
HSD3B1, SLC2A3, NGF, MEIS2, VAV2, FGF12, BACH2, ANXA4, MB, ROCK2, AS3MT, PNRC1, SELENOW, PRKCZ, CES1, FUS, AK1, HSD17B10, IER5, IFITM1, CSRP2, E2F2, ZBTB16, PSME3, DAD1,
BNIP3L, CTSH, FHIT, SELENBP1, SPHK1, STC2, TNFAIP2, CYP11A1, MLEC, SF3B1, C1S, CAPN2, YWHAG, TRAF2, LEPR, RCHY1, PTHLH, TMPO, ATF6, CBS, ADAM19, PSMD8, CDC14B, ARL4C, SLC20A2,
COLEC12, CAMK2D, FOXP1, MT1G, NR2F1, ABL1, CAV1, C3, GDNF, EEF1G, GUCY1B1, PAICS, SRM, LYZ, STEAP1, CAPNS1, SRPK2, TPP2, MLLT11, PEA15, LPAR6, RAB2A, TMEM63A, UGT1A1, SOCS2,
EPHA2, SFRP2, TFDP1, TCP1, CSRP1, SESN2, TGFBR1, SLK, KRT23, MAPRE1, GJA4, CRYM, PTPRE, BBX, PEBP1, DFFA, BAG1, HHEX, NUCB2, CYP2C9, TMX4, MLF2, MYOM1, GAK, LRP11,
GUSB, CSF1, RPS6KB1, SMOX, ATP2A2, RANGAP1, MYL1, PAK2, MYO6, RBMS1, PDK1, LTF, GRIN1, GABRA1, NR1I2, MAPKAPK2, TGM1, TNFSF9, SLC39A8, BACE1, TALDO1, MAP3K5, ABLIM1, SOS1, PRKAR1A,
DNAJA4, IFITM2, DLK1, VARS2, OSBPL8, SEPTIN8, NAV1, GSTZ1, HSD17B7, TFPI2, SLC6A6, MECP2, SLC25A4, ACO2, HSD11B2, ID4, FUBP1, SLC4A2, TFDP2, CD151, CRYL1, DUSP14, SON, SPINK1, TNFRSF11A,
SYT3, CRYBA4, PTK2, COX10, PVT1, H1-2, MAP2K3, SERPINE2, TPD52L2, RHOJ, CAP1, RBM4, RO60, ZDHHC14, EEF1A2, LSR, PTBP1, RRAS, PPM1B, PPM1A, TXN2, GABRB3, ARRDC3, CXCL5, UNG,
ACACA, PRKD3, PDCD5, SLC19A2, TRIB2, RHOQ, PPP1CB, PELI1, EFNB1, PLOD2, DDAH1, CENPE, RTN4, COL6A3, GUCY1A1, RASD1, LIFR, FTH1, MT1M, STRIP2, FABP1, CCDC88A, RANBP2, CLSTN1, AK5,
OPRK1, PLK2, MAP3K8, BIRC2, S100A4, XRCC6, PPAT, RGCC, TMEM69, DGCR6, ADCY7, UBE2L6, DFFB, PLPP1, HPCAL1, SPARCL1, GH1, NTRK2, TSPAN13, SPTBN2, PURB, SPR, KMT2C, ADAMTS2, LYSMD2,
ARID4B, PCBP2, PANK3, HES1, AKR7A3, RAPGEF4, DDR1, FNBP1, ARF1, ABCA1, SELENOP, HSPA4L, ETS2, WNT5A, LAMC2, VCAN, PSMB6, SDS, RASGRP1, BIN1, RHOU, CD4, CDC6, MSX1, DDX17,
BICD1, SDHA, GSTM4, MIR132, PFDN2, ITGA3, DSP, HNRNPK, AGRN, AGO2, NRXN1, MPG, ADH5, SLC46A1, CLDN7, STAT4, FTL, ITPR1, POU5F1, MEF2C, GSTA3, SLC10A1, OPRM1, PSMD13, BCO1,
SCAF11, RDH10, TLN1, STRBP, SBNO1, ISCA1, RND3, SLC27A2, MCM7, CLDN4, ACTA1, PROM1, EIF3B, CSNK1D, CORO1A, SOX18, MCM6, NR1I3, NRIP1, EIF2S1, CYP4A11, GLS, SLC5A3, CHPT1, PBX1,
H2BC21, TM4SF1, APLP2, SYT9, ENTPD3, RPE, FBXW2, PLEKHG1, MAP1LC3B, CMTM6, PRPF8, DHRS3, SLC43A1, TOMM70, APOBEC1, SIVA1, KAT6B, SELE, STOM, GPC1, NID1, DDB2, TOP2B, SLC39A10, CHAT,
AURKB, GRIN2B, GCH1, RGS4, DAAM1, UQCR11, PFDN5, PPP2R5C, NEBL, EMP3, MRAS, ARL6IP5, RBPMS, AQP1, FLT1, SLC16A1, AQP9, TCF4, ACTG1, SOX4, SLC35A3, PGD, ERBB2, HYOU1, HNRNPH1,
SPON1, MRC1, EIF4G1, ATP1B3, PDLIM1, H2AC6, RAD23B, CHORDC1, ILK, DGAT2, MYL9, TUBB3, IGSF1, GRIK5, EEF1B2, JCHAIN, EIF4G3, CRY2, DSG2, ICA1, PHLDB1, STIP1, RELB, KIF2C, ENTPD5,
H3-4, TP53INP1, LAMC1, FOXQ1, CHEK1, FDFT1, NME1, TMEM163, CNBP, RGS17, PPP2R1B, PDE10A, DNAJB5, GABPA, FLI1, CIDEB, SASH1, PVALB, PBX2, FAIM, SQLE, PLS3, IVL, IL1R1, KL,
LY6E, UBE2Q1, NUDT18, ATXN2, CENPF, HERPUD1, SLC4A4, PTPN6, SLC27A1, VCP, MX2, OXTR, TPD52, RAB31, RXRG, UCP1, ADAMTS1, SOX9, RASA3, ITM2B, DLG4, GRIK2, STK38, TUBB4B, NCF4,
EIF2B4, TCF7, MBD2, SEMA3B, TUBA1A, EIF4E, PPIF, CHKA, OLFML3, GRM1, SLC37A4, RPS6KA1, ASPH, SORT1, FMO2, MTF1, GJB2, PPP1R16B, USP9X, LHX2, ABCB6, PKIA, LRPAP1, ARHGAP26, GALNT3,
ZMYND8, CLDN11, PTGIS, PLSCR1, P2RY2, ABCG1, CDK6, HSPA2, RPS6, DKK1, NFATC1, CD59, CAPG, PSMD11, KCNK5, MATN2, PIK3C2A, PIK3R5, POLR1B, FILIP1L, EHD1, E2F5, ARHGAP5, FRMD4B, MAGI1,
CKS2, CYP7A1, IL13RA1, PSMC4, ISL1, WNT6, KANK2, AGPAT1, EMC9, CYP2C8, MAFF, SAT1, LNPEP, RPS24, DDX6, ITPKA, PMS1, CDC27, KDM5B, MPST, ELF1, TAF9B, CAVIN1, CD40, RUNX2,
GABBR1, PROCR, IER2, NCOA2, IDH1, SERPINH1, HADH, PAWR, CLIC4, MT1E, SNAI2, KYNU, ACTG2, AKAP9, PENK, MAOB, WDR1, CTBP2, ARHGEF2, TCF12, PRPS1, CAP2, TRA2A, CCN4, KLF11,
CDKN2C, MSH2, LRRN1, GPC6, ACTR1A, GABPB2, NIFK, BCAS1, QTRT1, GRM5, UBE2I, MX1, MAL, MTR, DCN, SLC7A5, BRCA2, RHOA, PARD3, BTF3, PIAS1, NEUROD1, IFI6, DYNC1H1, TNNI2,
MCF2L, CXCL16, FAM107A, RARG, CPE, HMGA2, ATP1B1, MCM5, PTPRC, KNG1, TMSB10, ASAH1, CD69, PSMC5, TUBB2A, S100P, ADD3, MANSC1, COL22A1, CREB3, SIK2, QARS, SNRPE, CAPN10, CPEB4,
RUNX1T1, GNAO1, SEMA5A, NEXN, HEBP2, MYOF, BZW1, CHUK, SRD5A1, TNFAIP6, STAT6, TLR2, VSNL1, HHIP, TPR, PDLIM2, XAF1, PSME4, RPL10A, TNC, ITGA2, HIPK2, RND1, NHERF1, NAP1L1,
PTMA, MOG, MIR155, TMCC3, CYP4F3, LDB2, BCOR, REEP1, FMN2, HOMER3, STK40, TEX261, HBP1, ALAS2, GRIA3, NEDD4L, MIR21, CYP3A5, ITGA1, FKBP1B, STRA6, DHX9, SMAD6, FZD5, GMFB,
UBE2H, ADAMTS5, MBD1, PROX1, NR5A2, COL6A1, ALDH1A3, PAX6, EHHADH, EPAS1, ILF3, LHX8, PLEKHF1, UBE2D2, TIMM10B, GALE, ACTR3, WWTR1, ARRDC2, FBXO3, RUNDC3B, CFL2, PRR16, ACACB, LRP1,
CEBPG, SOCS1, MIR107, ELOVL6, SC5D, IKBKG, PHLDA2, LIG1, SPTAN1, NFIB, EHMT2, PDGFC, SERPINI1, IL2RA, SMO, CX3CR1, CA2, UBE2N, NUDT7, PKP2, TRIM16, PLIN2, KDM3A, SMARCA2, F11R,
YWHAE, DAB2, UBD, GPD1, CYB5R3, CEACAM1, CHEK2, WNT1, NOTCH4, HNRNPM, SMYD2, PNMT, NRG4, EYA2, CHDH, MARCHF7, ZNF207, PIK3AP1, GPR88, SYT11, RAB3C, TRIM38, STX12, ADCY5, TMEM37,
NRCAM, DAPK3, GRINA, NOG, CNTF, DDX5, LAMP1, FLNC, PLCE1, UBE2B, SDCBP, UGP2, PCOLCE, CGREF1, RSRP1, PNPLA3, IQGAP1, ANPEP, IFIT3, SLC2A1, B2M, NR1H3, ITGAV, EGR3, BLVRB,
ACSL4, PLOD3, RPL3, RORC, ATP5IF1, ABHD2, SULT1C2, SET, STX3, OLFM1, MCM2, PPP3R1, ZCCHC24, ABI2, RASGRP2, IGF2BP2, RPL36, SPRR1B, LRPPRC, SART1, MLLT10, RYR3, SRR, COMMD3, GBP3,
GABRG2, KAT8, DNAJC3, HFE, HDAC4, CLIC1, CAVIN3, MAPK11, TRAF4, COTL1, PLAAT3, CDKN2D, TCF7L2, TRAP1, PRKCH, RPS7, THRA, SLC22A1, AKAP12, HELLS, SLC2A5, EEF2, IL18, HPCA, DMRT1,
NEB, TAF15, FMO4, TNNC2, DENND2B, PDE8A, ELMO1, GRHL1, MIB1, TLCD4, ITGA5, ETS1, NES, SEC61A1, UNC5B, RIPK2, GARS1, IFI44, SP3, LGALS8, EIF4G2, DICER1, NF1, GLI2, IL16,
PTTG1, FMO1, STAT5A, SLC29A1, ALOX5AP, ASPM, LCAT, COL6A2, SLC7A7, GPRC5A, TWIST1, NET1, RDX, ST3GAL1, ST3GAL5, CADM1, HMGB1, MIR210, FOXM1, ZFAND2A, FBXW9, SFPQ, TRIM31, CPEB1, NACC2,
PLCD4, H1-3, NTN4, ITM2C, CLK3, GRIK1, UNC13B, PPP1R9A, NETO2, SMC6, BCL11B, EFNB3, TK1, GSK3A, RBBP6, CASP10, CFD, WWOX, SLC38A2, YWHAH, LY96, MAP3K7, ADA, SPSB1, FKBP4,
NFIC, HMGCS2, GNAS, SST, RGN, SESN1, BCHE, MTRR, TOR1A, PHACTR2, SMPD1, HLA-B, GNS, TCEAL9, HSD17B6, OS9, GNA11, MOXD1, CCNC, ANK3, MAGED1, SLC30A5, PSMC3, EFNA5, ELAVL1,
CERT1, C1QTNF4, BCO2, NEDD4, DUSP2, BMP2, PRKDC, NCOR1, IFIT1, STAT5B, MMP8, KCNJ2, ENPEP, EREG, PYCARD, CXCL3, CCR5, SGCE, RPP21, TMIE, GNPDA2, CASKIN1, CNNM4, ABLIM3, CRADD,
DYNLL2, MECOM, KPNA1, RUFY3, EIF1AX, WLS, ACIN1, TNK2, RYBP, ARAP2, PPP2R5A, TLE3, PI4K2B, PCBP1, SAA4, PRRC2C, GAL, ITGAX, YWHAQ, GRB14, RPS27L, KCNQ1, NT5DC2, FSTL1, MAP3K6,
TAGLN2, CCL7, NR0B2, TIPARP, ADIPOQ, SLC23A2, CTNNA1, NME2, KPNB1, RETSAT, PDE4D, GAS2L3, ANAPC5, FCHSD2, WWP1, CLIC5, RPRM, BMP2K, SGCB, CEP57, MCC, GFI1, SEC23B, BTC, HPCAL4,
ZCCHC7, HECA, DNAJC5, TAOK1, NDUFS2, RRAGC, RERG, RPS27A, TAPBP, MAP3K1, PLCB1, TRPA1, SLC1A1, CYP19A1, PPARD, MMP7, HSPA6, TOP1, HDDC2, PSMD12, CEL, ACKR1, TAFA5, PXN, NUP62CL,
TRAF6, WSB1, PKNOX1, PTPRD, AKR1B10, MME, ART3, SLC25A36, ANP32B, RFC1, RPL9, PTGES2, CCL20, RHBDF1, PPP5C, COL2A1, SNTG2, LGALS4, SLC39A7, EFNA3, AGTPBP1, CCRL2, TBL1X, PLEKHA5, IDS,
WIPF1, SOCS5, PDK2, PCSK5, SPDL1, DST, PSMD1, HDAC2, NOCT, GFRA1, IRF9, C9, CYP8B1, CEBPD, SLC22A7, ABCC5, PDGFB, BCL2L2, ANXA6, SERPINC1, SAA3P, ZFP36L2, ATP8B1, SOX2, IVNS1ABP,
TUBB2B, DUSP5, SPRY2, SCHIP1, PPAN, HOXA5, KLC1, ERCC3, SLC32A1, HCRT, TOB2, CLK4, TRIM22, EXOSC4, ARMCX3, MT1B, MATK, ROBO1, FA2H, TSPAN4, HTRA3, AHCYL1, GIPC1, ARG1, BCL2A1,
TGFBI, AGGF1, VPS28, FZD10, DAZL, CTNNBIP1, TESK2, GALNT12, LSM2, MIR375, AIF1, RACK1, H3-3B, PAFAH1B1, RYR2, PHEX, TNFAIP8, IFIT2, IRS2, KIT, SEL1L, HSPB7, REV1, CDK16, ATP1B2,
RPLP1, DDB1, MUTYH, MLLT3, MPDZ, SATB1, RIPK4, BMPR1A, N4BP2L2, SRSF11, STK10, RBM5, SEMA6A, DNAJC9, KIFC1, OGT, ANKRD1, GAD2, SOX17, H1-0, RPS19, PA2G4, NFIL3, HTR1A, DAPK1,
HP, PKLR, P4HB, IL6ST, GJB1, MCM3, ITGA4, BTG3, MTUS1, TNFRSF21, CSNK1A1, LGALS3BP, TST, NQO2, NTRK1, PODXL, USP2, CEP44, SLC17A6, WNT2, JARID2, PTPN22, OSM, ZFPM1, ZMIZ1,
SRRM2, NEK4, AGPAT2, SLC39A1, PLXNB2, PGAP2, DUSP16, BNIP2, RAB11A, PARVA, MGA, GRIN3B, BUB1, ITPRID2, HOXB4, MZF1, RSPH1, EHBP1L1, HBS1L, ATXN7, AOPEP, DOLK, VDAC1, ARNT, PDXK,
LAMP2, MYO1B, TOB1, COQ8A, TLR3, ACSL5, CD38, PRKAA1, PDYN, TRPV1, ALDH3A1, FLRT2, FXR1, PPID, BMPER, HSD17B4, NIPBL, MYBBP1A, KPNA4, PCYT1A, PMS2, EIF4EBP2, CRYAA, NPTX2, ANKRD11,
NR3C2, RNF13, PAPOLA, HAT1, HAO1, FAT1, TRADD, JAK2, NOLC1, PRKAA2, PIK3CD, CCL4, ENO2, FABP3, PSMB8, ROCK1, ITGB5, CALB1, SDF2L1, POLB, CD63, WIPI1, TNFRSF19, GATA2, ADORA2B,
CRCP, CCDC25, POLR3D, KDM7A, STAB1, AGO1, DAZAP1, DHX33, FMN1, ANXA10, LSM10, COQ4, NDFIP2, BUB1B, MYH7, USP15, INPP1, PCM1, CBX7, GLRX3, JMJD1C, RBM14, NFE2L3, NDUFS8, WNT11,
AGL, BCL11A, CRABP2, CES3, SMPD3, PAM, NCOA3, ERCC2, SULF2, PSMA4, FABP2, NRAS, PLAGL1, PTPRF, APCS, MGLL, SERPING1, NFATC4, PSMB9, PSMB4, RSRC2, XRCC4, EFHD2, ARPP19, MIR34A,
RSAD2, RPA3, CIDEA, CD81, ITIH2, ZFAND5, MSI2, TNFRSF8, PCYOX1, CARD10, TGOLN2, LRBA, RHOBTB3, MYOG, MYO5B, SLC22A5, TXNIP, EIF2AK1, CSDC2, LYL1, ADAM2, MAST4, SLC39A9, ACVR1B, MED21,
CYB5R2, MIR222, ARHGAP19, CCDC88C, VGLL4, METTL27, NAA10, SLC6A7, EBP, ADAM17, CMTM5, LCK, GRIN2C, ATR, POSTN, INSIG2, CYP27A1, TAP2, CPN1, CLMN, SLC25A33, SCN1A, DLX5, MAP7, ENTPD1,
MAP3K12, NRGN, MAP2K7, MYO1E, CHD2, TUFT1, HGD, CXXC5, NCALD, AASS, CYP3A7, RAI14, LAMA4, TFF2, ACOX1, DIABLO, NEFL, CFH, SCD5, HTATIP2, IL23A, MAP2K4, FGFR4, ADH1A, DUSP10,
INHBB, ZMAT3, HTRA1, CYP24A1, SERPINB8, SYNCRIP, NCOA7, FANCC, EPHA1, AXL, ENDOD1, CTNND1, CD34, ABCA5, TSHZ1, SLC25A20, NDUFA5, FETUB, RALGDS, CD47, MAPK7, FMO3, SMAD2, HAND2, MIR150,
MIR214, SHOX2, HECW2, MIR27B, NELFA, SCN7A, CNNM2, PTGR1, CMTM8, ONECUT2, UBR1, AMDHD2, PROM2, TNS4, NPRL3, KRCC1, PEX7, SMC5, LIF, RELN, ACTC1, TNNI3, TFPI, SLC4A7, CSTA

Set: Neural Tube Defects
any structural anomaly of or development of the hollow epithelial tube found on the dorsal side of the vertebrate embryo that develops into the central nervous system (i.e. brain and spinal cord) (Mammalian Phenotype Ontology, MP_0002151)
Link: http://ctdbase.org/detail.go?type=disease&acc=MESH:D009436
